GO term: adrenergic receptor signaling pathway
Species: Gallus gallus
Database: Gene Ontology annotations
Description: A G protein-coupled receptor signaling pathway initiated by a ligand binding to an adrenergic receptor on the surface of a target cell, and ending with the regulation of a downstream cellular process.
Identifier: GO:0071875
Synonyms: adrenergic receptor signalling pathway; adrenoceptor signaling pathway
Parent terms: is a G protein-coupled receptor signaling pathway
Child terms with annotated genes: adenylate cyclase-activating adrenergic receptor signaling pathway (12); adenylate cyclase-inhibiting adrenergic receptor signaling pathway (3); phospholipase C-activating adrenergic receptor signaling pathway (1)
Aspect: biological process
Evidence codes: IBA biological aspect of ancestor; IEA electronic annotation; ISS sequence or structural similarity

Genes annotated directly (1):
- LMBRD2 (LMBR1 domain containing 2): involved in, IBA; IEA; ISS

Genes annotated directly: involved in, IEA (9):
- AKAP13 (A-kinase anchoring protein 13)
- A0A8V0YDX3
- DRD4 (dopamine receptor D4)
- ADRA2C (adrenoceptor alpha 2C)
- ADRB1 (adrenoceptor beta 1)
- ADRA2B (adrenoceptor alpha 2B)
- ADRB3 (adrenoceptor beta 3)
- ADRA2A (adrenoceptor alpha 2A)
- KCNQ1 (potassium voltage-gated channel subfamily Q member 1)

Further genes annotated to more specific terms (9):
LOC770277, ADRA1D, ADCY9, CHRM3, RAPGEF2, CHRM4, ADRA1B, A0A8V0Z6Z5, DD1CR
